Retinal arteriolar tortuosity
Homo sapiens, Human Phenotype Ontology gene annotations

The presence of an increased number of twists and turns of the retinal arterioles.

Identifier: HP:0001136
Synonyms: Tortuous retinal arterioles
Parent terms: is a Abnormal retinal arterial/arteriolar morphology; is a Retinal vascular tortuosity

Genes with this phenotype in their diseases (33):
- ARVCF (ARVCF delta catenin family member): 22q11.2 deletion syndrome (ORPHA:567, occasional)
- BAZ1B (bromodomain adjacent to zinc finger domain 1B): Williams syndrome (ORPHA:904, occasional)
- BUD23 (BUD23 rRNA methyltransferase and ribosome maturation factor): Williams syndrome (ORPHA:904, occasional)
- CLIP2 (CAP-Gly domain containing linker protein 2): Williams syndrome (ORPHA:904, occasional)
- COL4A1 (collagen type IV alpha 1 chain): retinal arterial tortuosity (OMIM:180000, 3/3); autosomal dominant familial hematuria-retinal arteriolar tortuosity-contractures syndrome (OMIM:611773, 14/14); brain small vessel disease 1 with or without ocular anomalies (OMIM:175780, 6/6)
- COMT (catechol-O-methyltransferase): 22q11.2 deletion syndrome (ORPHA:567, occasional)
- DNAJC30 (DnaJ heat shock protein family (Hsp40) member C30): Williams syndrome (ORPHA:904, occasional)
- EIF4H (eukaryotic translation initiation factor 4H): Williams syndrome (ORPHA:904, occasional)
- ELN (elastin): Williams syndrome (ORPHA:904, occasional); Williams-Beuren syndrome (OMIM:194050, occasional)
- FKBP6 (FKBP prolyl isomerase family member 6 (inactive)): Williams syndrome (ORPHA:904, occasional)
- FZD4 (frizzled class receptor 4): Retinopathy of prematurity (ORPHA:90050, occasional)
- GP1BB (glycoprotein Ib platelet subunit beta): 22q11.2 deletion syndrome (ORPHA:567, occasional)
- GTF2I (general transcription factor IIi): Williams syndrome (ORPHA:904, occasional)
- GTF2IRD1 (GTF2I repeat domain containing 1): Williams syndrome (ORPHA:904, occasional)
- GTF2IRD2 (GTF2I repeat domain containing 2): Williams syndrome (ORPHA:904, occasional)
- HIRA (histone cell cycle regulator): 22q11.2 deletion syndrome (ORPHA:567, occasional)
- JMJD1C (jumonji domain containing 1C): 22q11.2 deletion syndrome (ORPHA:567, occasional)
- LIMK1 (LIM domain kinase 1): Williams syndrome (ORPHA:904, occasional)
- LRP5 (LDL receptor related protein 5): Retinopathy of prematurity (ORPHA:90050, occasional)
- METTL27 (methyltransferase like 27): Williams syndrome (ORPHA:904, occasional)
- MLXIPL (MLX interacting protein like): Williams-Beuren syndrome (OMIM:194050, occasional)
- MT-ATP6 (mitochondrially encoded ATP synthase 6): NARP syndrome (ORPHA:644, frequent)
- NCF1 (neutrophil cytosolic factor 1): Williams syndrome (ORPHA:904, occasional)
- NDP (norrin cystine knot growth factor NDP): Retinopathy of prematurity (ORPHA:90050, occasional)
- RFC2 (replication factor C subunit 2): Williams syndrome (ORPHA:904, occasional)
- RREB1 (ras responsive element binding protein 1): 22q11.2 deletion syndrome (ORPHA:567, occasional)
- SEC24C (SEC24 homolog C, COPII component): 22q11.2 deletion syndrome (ORPHA:567, occasional)
- STX1A (syntaxin 1A): Williams syndrome (ORPHA:904, occasional)
- TBL2 (transducin beta like 2): Williams syndrome (ORPHA:904, occasional)
- TBX1 (T-box transcription factor 1): 22q11.2 deletion syndrome (ORPHA:567, occasional)
- TMEM270 (transmembrane protein 270): Williams syndrome (ORPHA:904, occasional)
- UFD1 (ubiquitin recognition factor in ER associated degradation 1): 22q11.2 deletion syndrome (ORPHA:567, occasional)
- VPS37D (VPS37D subunit of ESCRT-I): Williams syndrome (ORPHA:904, occasional)
